Gene list: beclomethasone CTD 00005468
Species: Homo sapiens
Database: Enrichr library DSigDB
Set type: genes related to a drug: targets, kinase assay hits, perturbation signatures and literature links
Resource: http://tanlab.ucdenver.edu/DSigDB/DSigDBv1.0/

Genes (67):
- ABCB1 (ATP binding cassette subfamily B member 1)
- ABCB4 (ATP binding cassette subfamily B member 4)
- ABCC1 (ATP binding cassette subfamily C member 1 (ABCC1 blood group))
- ABCG2 (ATP binding cassette subfamily G member 2 (JR blood group))
- ACP5 (acid phosphatase 5, tartrate resistant)
- ADRB2 (adrenoceptor beta 2)
- AR (androgen receptor)
- BDKRB1 (bradykinin receptor B1)
- BGLAP (bone gamma-carboxyglutamate protein)
- CASP9 (caspase 9)
- CAT (catalase)
- CCL11 (C-C motif chemokine ligand 11)
- CCL2 (C-C motif chemokine ligand 2)
- CCL3 (C-C motif chemokine ligand 3)
- CCL4 (C-C motif chemokine ligand 4)
- CCL5 (C-C motif chemokine ligand 5)
- CD44 (CD44 molecule (IN blood group))
- CFTR (CF transmembrane conductance regulator)
- CSF2 (colony stimulating factor 2)
- CXCL10 (C-X-C motif chemokine ligand 10)
- CXCL8 (C-X-C motif chemokine ligand 8)
- CYP1A2 (cytochrome P450 family 1 subfamily A member 2)
- CYP2C19 (cytochrome P450 family 2 subfamily C member 19)
- CYP2C9 (cytochrome P450 family 2 subfamily C member 9)
- CYP2D6 (cytochrome P450 family 2 subfamily D member 6 (gene/pseudogene))
- CYP2S1 (cytochrome P450 family 2 subfamily S member 1)
- CYP3A4 (cytochrome P450 family 3 subfamily A member 4)
- CYP3A5 (cytochrome P450 family 3 subfamily A member 5)
- FGF2 (fibroblast growth factor 2)
- FN1 (fibronectin 1)
- FOS (Fos proto-oncogene, AP-1 transcription factor subunit)
- GGT5 (gamma-glutamyltransferase 5)
- HIF1A (hypoxia inducible factor 1 subunit alpha)
- HSD11B2 (hydroxysteroid 11-beta dehydrogenase 2)
- ICAM1 (intercellular adhesion molecule 1)
- IL10 (interleukin 10)
- IL13 (interleukin 13)
- IL1B (interleukin 1 beta)
- IL1RN (interleukin 1 receptor antagonist)
- IL2RA (interleukin 2 receptor subunit alpha)
- IL3 (interleukin 3)
- IL4 (interleukin 4)
- IL5 (interleukin 5)
- IL6 (interleukin 6)
- KLK3 (kallikrein related peptidase 3)
- LTF (lactotransferrin)
- MEFV (MEFV innate immunity regulator, pyrin)
- MMP2 (matrix metallopeptidase 2)
- MMP9 (matrix metallopeptidase 9)
- NFE2L2 (NFE2 like bZIP transcription factor 2)
- NOS2 (nitric oxide synthase 2)
- NR1I2 (nuclear receptor subfamily 1 group I member 2)
- NR3C1 (nuclear receptor subfamily 3 group C member 1)
- NR3C2 (nuclear receptor subfamily 3 group C member 2)
- PLA1A (phospholipase A1 member A)
- PLA2G4A (phospholipase A2 group IVA)
- RNASE2 (ribonuclease A family member 2)
- RNASE3 (ribonuclease A family member 3)
- SELE (selectin E)
- SLC22A2 (solute carrier family 22 member 2)
- THY1 (Thy-1 cell surface antigen)
- TIMP1 (TIMP metallopeptidase inhibitor 1)
- TNF (tumor necrosis factor)
- UGT2B11 (UDP glucuronosyltransferase family 2 member B11)
- UGT2B4 (UDP glucuronosyltransferase family 2 member B4)
- VCAM1 (vascular cell adhesion molecule 1)
- VEGFA (vascular endothelial growth factor A)
